Signature: Leukemia_Wilson06_50genes_SigDifferentialClusterB1
Species: Homo sapiens
Database: GeneSigDB
Description: Table S1.2. Genes with significant differential expression patterns between VxInsight cluster B and the rest of the cases
Tissue: Leukemia
Study organism: Human
Platform: affy_HG-U95Av2
Source paper: PMID 16597596, TableS1-21

Genes (48):
- EPOR (erythropoietin receptor)
- SLC2A1 (solute carrier family 2 member 1)
- XK (X-linked Kx blood group antigen, Kell and VPS13A binding protein)
- CDC42BPA (CDC42 binding protein kinase alpha)
- SPTB (spectrin beta, erythrocytic)
- MYL4 (myosin light chain 4)
- PLS3 (plastin 3)
- RP11-499P20.2
- MAPK8IP1 (mitogen-activated protein kinase 8 interacting protein 1)
- SELENBP1 (selenium binding protein 1)
- ISCA1 (iron-sulfur cluster assembly 1)
- UCHL1 (ubiquitin C-terminal hydrolase L1)
- TRIM58 (tripartite motif containing 58)
- TMSB15A (thymosin beta 15A)
- ATP1B2 (ATPase Na+/K+ transporting subunit beta 2)
- TAL1 (TAL bHLH transcription factor 1, erythroid differentiation factor)
- ANK3 (ankyrin 3)
- LGALS1 (galectin 1)
- TMCC2 (transmembrane and coiled-coil domain family 2)
- PFN2 (profilin 2)
- GCLC (glutamate-cysteine ligase catalytic subunit)
- MAMLD1 (mastermind like domain containing 1)
- PROS1 (protein S)
- PLOD2 (procollagen-lysine,2-oxoglutarate 5-dioxygenase 2)
- PTPRC (protein tyrosine phosphatase receptor type C)
- COX7A2L (cytochrome c oxidase subunit 7A2 like)
- CLIC2 (CLIC family member 2)
- TSPAN5 (tetraspanin 5)
- ABCG2 (ATP binding cassette subfamily G member 2 (JR blood group))
- TOMM7 (translocase of outer mitochondrial membrane 7)
- ST7 (suppression of tumorigenicity 7)
- STX4 (syntaxin 4)
- COLGALT2 (collagen beta(1-O)galactosyltransferase 2)
- COL1A2 (collagen type I alpha 2 chain)
- DMTN (dematin actin binding protein)
- DIRAS3 (DIRAS family GTPase 3)
- HDGF (heparin binding growth factor)
- CORO1A (coronin 1A)
- RHCE (Rh blood group CcEe antigens)
- RHD (Rh blood group D antigen)
- OPTN (optineurin)
- PFDN4 (prefoldin subunit 4)
- EMP3 (epithelial membrane protein 3 (MAM blood group))
- SNORA41 (small nucleolar RNA, H/ACA box 41)
- PBX1 (PBX homeobox 1)
- STK17A (serine/threonine kinase 17a)
- AC003102.1
- ACKR1 (atypical chemokine receptor 1 (Duffy blood group))
